Organism: Gallus gallus
Source: Gene Ontology annotations
Aspect: molecular function
Evidence codes: IEA electronic annotation

Genes annotated directly (2):
- BLM (Bloom syndrome RecQ like helicase): enables, IEA
- LOC101748706 (ATP-dependent DNA helicase Q4-like): enables, IEA

Further genes annotated to more specific terms (3):
- SMARCAL1 (SWI/SNF related, matrix associated, actin dependent regulator of chromatin, subfamily a like 1)
- RAD54L (RAD54-like (S. cerevisiae))
- ZRANB3 (zinc finger RANBP2-type containing 3)

GO term: DNA/DNA annealing activity
An activity that facilitates the formation of a complementary double-stranded DNA molecule.
Identifier: GO:1990814
Synonyms: DNA reannealing activity
Parent terms: is a single-stranded DNA binding; is a catalytic activity, acting on DNA; is a annealing activity
Child terms with annotated genes: ATP-dependent DNA/DNA annealing activity (3)
